glyceraldehyde-3-phosphate biosynthetic process
Canis lupus familiaris, Gene Ontology annotations

The chemical reactions and pathways resulting in the formation of glyceraldehyde-3-phosphate, an important intermediate in glycolysis.

Identifier: GO:0046166
Synonyms: glyceraldehyde 3-phosphate biosynthesis; glyceraldehyde 3-phosphate biosynthetic process; glyceraldehyde-3-phosphate anabolism; glyceraldehyde-3-phosphate biosynthesis; glyceraldehyde-3-phosphate formation; glyceraldehyde-3-phosphate synthesis
Parent terms: is a glyceraldehyde-3-phosphate metabolic process; is a aldehyde biosynthetic process; is a organophosphate biosynthetic process; is a carbohydrate derivative biosynthetic process
Aspect: biological process
Evidence codes: IBA biological aspect of ancestor; IEA electronic annotation; ISS sequence or structural similarity

Genes annotated directly (4):
- PCK1 (phosphoenolpyruvate carboxykinase 1): involved in, IEA
- SLC25A10 (solute carrier family 25 member 10): involved in, IEA
- TKT (transketolase): involved in, IEA
- TPI1 (triosephosphate isomerase 1): involved in, IBA; IEA; ISS
